structural constituent of presynaptic active zone (GO:0098882)
Homo sapiens, miEAA, GO Annotations indirect mature

microRNAs (105):
- hsa-let-7b-5p
- hsa-let-7d-5p
- hsa-miR-122-5p
- hsa-miR-1229-3p
- hsa-miR-1267
- hsa-miR-127-5p
- hsa-miR-1277-5p
- hsa-miR-1286
- hsa-miR-1307-3p
- hsa-miR-1343-5p
- hsa-miR-136-5p
- hsa-miR-143-5p
- hsa-miR-183-5p
- hsa-miR-18a-3p
- hsa-miR-190a-3p
- hsa-miR-1910-3p
- hsa-miR-1914-5p
- hsa-miR-203b-3p
- hsa-miR-214-3p
- hsa-miR-221-3p
- hsa-miR-26b-5p
- hsa-miR-27a-3p
- hsa-miR-27b-3p
- hsa-miR-3135b
- hsa-miR-3155a
- hsa-miR-3155b
- hsa-miR-3166
- hsa-miR-3183
- hsa-miR-320a-3p
- hsa-miR-320b
- hsa-miR-329-3p
- hsa-miR-335-5p
- hsa-miR-342-3p
- hsa-miR-3612
- hsa-miR-3619-3p
- hsa-miR-3619-5p
- hsa-miR-362-3p
- hsa-miR-3652
- hsa-miR-375-3p
- hsa-miR-3912-5p
- hsa-miR-3941
- hsa-miR-3944-5p
- hsa-miR-4270
- hsa-miR-4278
- hsa-miR-4300
- hsa-miR-432-5p
- hsa-miR-4430
- hsa-miR-4436b-3p
- hsa-miR-4441
- hsa-miR-4445-5p
- hsa-miR-4462
- hsa-miR-4487
- hsa-miR-4632-5p
- hsa-miR-4638-5p
- hsa-miR-4716-3p
- hsa-miR-4723-3p
- hsa-miR-4723-5p
- hsa-miR-4793-5p
- hsa-miR-484
- hsa-miR-500b-3p
- hsa-miR-5011-5p
- hsa-miR-504-3p
- hsa-miR-513a-5p
- hsa-miR-5190
- hsa-miR-5196-3p
- hsa-miR-548e-5p
- hsa-miR-5591-5p
- hsa-miR-5698
- hsa-miR-591
- hsa-miR-603
- hsa-miR-626
- hsa-miR-6499-3p
- hsa-miR-650
- hsa-miR-6510-5p
- hsa-miR-6511a-5p
- hsa-miR-6511b-5p
- hsa-miR-6721-5p
- hsa-miR-6726-5p
- hsa-miR-6731-5p
- hsa-miR-6732-5p
- hsa-miR-6735-5p
- hsa-miR-6754-5p
- hsa-miR-6760-5p
- hsa-miR-6769b-3p
- hsa-miR-6773-3p
- hsa-miR-6787-3p
- hsa-miR-6794-5p
- hsa-miR-6805-5p
- hsa-miR-6811-5p
- hsa-miR-6870-5p
- hsa-miR-6873-5p
- hsa-miR-6876-3p
- hsa-miR-6879-3p
- hsa-miR-6879-5p
- hsa-miR-7-1-3p
- hsa-miR-7-2-3p
- hsa-miR-7111-3p
- hsa-miR-7111-5p
- hsa-miR-7158-3p
- hsa-miR-761
- hsa-miR-7843-5p
- hsa-miR-8085
- hsa-miR-8485
- hsa-miR-920
- hsa-miR-939-5p
